Organism: Saccharomyces cerevisiae
Source: YeastEnrichr library GO Biological Process 2018
Set type: genes annotated to a Gene Ontology biological process

Genes (66):
BUR2, CIC1, CLP1, CRM1, CSF1, DBP5, DOM34, GFD1, HSP60, IST3, LSM7, MIP6, MRP10, MRPL27, MRPL40, MRPS12, MRPS18, NHP2, NUP116, NUP120, NUP82, NUP84, NUP85, PLM2, PSE1,
RLP24, RNT1, RPL1A, RPL1B, RPL24A, RPL24B, RPL8A, RPL8B, RPM2, RPS14A, RPS14B, RPS23A, RPS23B, RPS5, RRF1, RSM7, SAC3, SEM1, SGV1, SKI7, SKN7, SNU13, SSQ1, STB5, STO1,
SUB2, SUP35, SWT1, TEA1, TEF2, TEX1, THP1, THP2, TOS4, TYE7, UTP30, YCL001W-A, YCL001W-B, YME1, YRA1, ZDS1

Set: gene expression (GO:0010467)
